# positive regulation of synaptic assembly at neuromuscular junction (GO:0045887)

Organism: Homo sapiens
Source: miEAA, GO Annotations indirect mature

microRNAs (7):
- hsa-miR-1-3p
- hsa-miR-155-5p
- hsa-miR-16-5p
- hsa-miR-4323
- hsa-miR-4632-3p
- hsa-miR-4758-3p
- hsa-miR-500b-3p
